GO term: regulation of actin filament-based process
Species: Sus scrofa
Database: Gene Ontology annotations
Description: Any process that modulates the frequency, rate or extent of any cellular process that depends upon or alters the actin cytoskeleton.
Identifier: GO:0032970
Parent terms: is a regulation of cellular process
Regulates: regulates actin filament-based process
Child terms with annotated genes: regulation of actin cytoskeleton organization (214); regulation of actin filament-based movement (19); regulation of actin filament severing (1)
Aspect: biological process
Evidence codes: IBA biological aspect of ancestor

Genes annotated directly (1):
- ABRACL (ABRA C-terminal like): involved in, IBA

Further genes annotated to more specific terms (233):
A0A287AXW5, ABITRAM, ABL1, ACTG1, ADD1, ADD2, ADRB2, AKAP9, ALOX15, ANK2, AP1AR, ARAP1, ARAP2, ARAP3, ARF6, ARFGEF1, ARFIP1, ARHGAP17, ARHGAP18, ARHGAP28, ARHGAP35, ARHGAP44, ARHGEF10, ARHGEF10L, ARHGEF15,
ARHGEF16, ARHGEF18, ARHGEF19, ARHGEF26, ARHGEF5, ARPC5, ARPC5L, ARPIN, ASAP3, AVIL, BAG4, BAIAP2, BAIAP2L1, BAIAP2L2, BMP10, BRK1, BST1, C1H15orf62, CACNA1C, CAPG, CAPN10, CAPZA1, CAPZA2, CAPZA3, CAPZB,
CARMIL1, CARMIL3, CAV3, CCDC88A, CCL11, CCL26, CCN2, CDC42, CDC42EP1, CDC42EP2, CDC42EP3, CDC42EP4, CDC42EP5, CDK10, CDK5R1, CFL2, CGNL1, CIT, CLNS1A, CORO1A, COTL1, CRACD, CRK, CSF1R, CSF3,
CTNNA2, CTNNA3, CTTN, CYFIP1, CYFIP2, CYRIA, CYRIB, DAPK3, DBNL, DLC1, DMTN, DNAI3, DSC2, DSP, DSTN, ECT2, EDN1, EFNA5, EPHA1, EPS8, ESAM, EVL, F11R, F1RSX1, F2RL1,
FAM3D, FCHSD1, FCHSD2, FER, FERMT2, FHOD1, FLII, FRMD4B, GBA2, GJA5, GMFB, GPR65, GSN, HAX1, HCK, HCLS1, HCN4, HIP1R, HRG, HYAL1, INPPL1, IQGAP1, IQGAP2, ITGB3, JUP,
KANK1, KANK2, KANK3, KANK4, LATS1, LIMA1, LIMCH1, LIMK1, LMOD1, LMOD2, LOC102159063, LOC110256054, MLST8, MTOR, MTPN, MTSS1, MYH9, MYLK2, MYO3B, NCK1, NCK2, NCKAP1, NF2, NGEF, NRP1,
ODAM, PAK2, PAK3, PDGFRB, PDXP, PEAK3, PFN1, PFN2, PHLDB2, PIK3R1, PKP2, PLEK, PLEKHG2, PLEKHH2, PLN, PPM1E, PPM1F, PRKCE, PROX1, PTK2B, RAB40B, RAC2, RAC3, RALA, RANGRF,
RAPGEF3, RASA1, RGCC, RHOA, RHOBTB1, RHOD, RHPN1, RHPN2, RND1, RND2, RND3, RNH1, ROCK1, ROCK2, RSL1D1, RYR2, SCIN, SH3BP1, SIGLEC15, SLIT2, SMAD4, SMIM22, SNX9, SORBS3, SPTB,
SPTBN1, SPTBN2, SRI, SSH1, SSH2, SSH3, SVIL, SYNPO2, SYNPO2L, TACSTD2, TAOK2, TESK1, TGFB3, TGFBR1, TMOD1, TMOD2, TMOD3, TMOD4, TNNC1, TRPM2, TRPM4, TSC1, TWF1, TWF2, VASP,
VIL1, VILL, WAS, WASF1, WASF2, WASF3, WHAMM, XIRP2
